Organism: Homo sapiens
Source: DisGeNET, all sources
Class: Finding

Score 0.1 to 0.3 (12):
- BRAF (B-Raf proto-oncogene, serine/threonine kinase)
- COL6A1 (collagen type VI alpha 1 chain)
- FUCA1 (alpha-L-fucosidase 1)
- MAP2K1 (mitogen-activated protein kinase kinase 1)
- PTPN11 (protein tyrosine phosphatase non-receptor type 11)
- TRAPPC2 (trafficking protein particle complex subunit 2)
- CHST3 (carbohydrate sulfotransferase 3)
- POP1 (POP1 ribonuclease P/MRP subunit)
- CILK1 (ciliogenesis associated kinase 1)
- WNT4 (Wnt family member 4)
- DYM (dymeclin)
- XYLT2 (xylosyltransferase 2)

Disease: Shield chest
UMLS: C1834124
